interleukin-12 complex
Homo sapiens, Gene Ontology annotations

A protein complex that is composed of an interleukin-12 alpha (p35, product of the IL12A gene) and an interleukin-12 beta subunit (p40, product of the IL12B gene) and is secreted into the extracellular space.

Identifier: GO:0043514
Synonyms: IL-12 complex
Parent terms: is a extracellular protein-containing complex
Aspect: cellular component
Evidence codes: IBA biological aspect of ancestor; IDA direct assay; IEA electronic annotation; IPI physical interaction; NAS non-traceable author statement

Genes annotated directly (2):
- IL12B (interleukin 12B): part of, IPI PMID:10899108; IDA PMID:11114383; IDA PMID:1674604; IBA; 1 more
- IL12A (interleukin 12A): part of, IPI PMID:10899108; IDA PMID:11023671; IDA PMID:11114383; NAS PMID:14718574; 4 more
